# Pc (Polycomb) (part 2 of 2)

Organism: Drosophila melanogaster
Source: TFLink, small- and large-scale evidence

Targets, continued:
Gyc89Db, wap, Tpst, pix, su(sable), bwa, RpL23, CG42389-RG, CG4734, TfIIA-S-2, CG14630-RA, PIG-U, CG34250, CG6163, Agpat3, GstZ2, mthl1, SecS, CG17271, Ccp84Ag, CG34223, CG17636-RA, CG12081, CG17689-RA, CG9216,
CG17219, bora, Glyat, Tbh, ari-2, did, CG2217, CG31722, CG9328, yip2, CG42336, Mink, CG34207, tup, CG4970, Pp1-87B, dob, Baldspot, Wee1, CG34033, CG15439, MED25, Mical, CG2875, pcm,
noc, shot, Sfp24F, CG17163, CG43246, Sms, CG14478, BBS1-RA, Blos1, CG8478, CG13287, fuss, ben, Art4, Nadk2, Creld, Edg84A, CG5290, CG14566, Upf1, asun, RpS21, Sirt1, pre-mod(mdg4)-U, bap,
Def, pk, orb-RD, Fim, CG1494, Cfp1, CG4286, CG5500, chas, hmw, CG34400-RF, Spn43Ab, E(spl)m8-HLH, CG17105, mh, SH3PX1, fs(2)ltoPP43, ghi, CG12020, CG7156, Nup50, CG11844-RB, Rab40, CG14339, upd3,
CG33223-RA, rb, Dh44, CG31759, CG31482, GstT1, CG32808-RA, CG10702-RC, Megf8, CG15822, cta, Sam-S, opa, CHES-1-like, MBD-R2, CG31897, CG13806, Rcd-1, Mtr4, Fancm, Ipo9, CG43954, deltaCOP-RB, akirin, Cat,
CG14292, raw, mthl9, Cog2, Su(H), Arp3, hebe, Mkp3, CG9896, CG32806, hpo, Dlish, Polr2E, BNIP3, CG14755-RA, dbo, MrgBP, antdh-RA, l(3)82Fd-RN, bmm, CG33798, Spx, SmE, Trf4, CG42682,
mirr, CG7071, imd, Ogdh, RfC3, CG18731-RA, Got1, inaE, Nadk1b, snsl, CG11109, vir-1, ND-MNLL, H15, nxf4, csw, Rap1, Fit2, CG12128, CG11145-RA, CG8976, Fbxl7, CG17211-RA, kn, CG18558,
Sin1, CG34149, Cyp6v1, yki, PIG-V, CG13613, slp1, CheB42a, CG13502, CG14658, RecQ5, Vps29, retinin, kni, IM33, Sf3b2, CG34457, CAH3, CG11902, Tmhs, mRpL42, CG10581, E(spl)m7-HLH, T48, CG1671,
Atg8a, Non2, HP5, isoQC, Polr2L, CG9107, RapGAP1, ptc, CG32834-RA, CG3436, DIP1, Drgx, CG11168, CG12024-RB, dj-1beta, ey, Lint-O, Mvd, Sbf, Git, Rpn12R, vig, klu, CG3744, CG30394,
l(1)G0469, Dhx15, CG1231, Ppox, CG34176, Idh3b, mri, Bub3, Msh6, bip2-RA, CG42360, CG6479, CG3764, CG11437-RA, usp, aqz, RpL35, CG14005, brat, Nop56, Cyp6a22, CG1951, CG8176, yin, CG33791,
kst, Octbeta3R, PDCD-5, PCID2, TM9SF4, jp, wapl, ttv, rhi, CG12851, MTPAP, TrissinR, CrebB, CG31848-RA, Syt12, dgt3, CG9839, CG42524, caup, mbt, mago, CG12773, CG13032, stai-RB, Cox17,
kri, CG10730-RA, Eip63F-1, CG32264-RF, CG7737, Ald2, eas, CG15418, Alg3, beta-PheRS, Snp, Hmx, CG15908, CG13168-RB, fry, CG8929, Sac1, pck-RC, Asph, CG1824, CG33691-RB, RAF2, CkIalpha, RN-tre, CG13344,
CG32767, syndapin, CG17838-RF, CG6739, Ada2a, CG7370, CG14304, CG6424, Pglym78, CG5890, schlank, cmb, Lsm12a, Idgf1, Xrcc2, Naa40, uncNacbeta, CG13514, Tengl3, Naa30A, pippin, CG31122, Sc2-RA, fd96Cb, CG32194,
CG6749, TFAM, Ts, CG9483, vkg, Rab10, CG11127, Rs1, RpS4, CG2765, Roe1, dwg, Abl, alpha-Spec, CG14795, Fer2, CG2519, PIG-S, CtsL3, Clbn, Oxp, CG32767-RB, CG3009, CG4733, Pp1alpha-96A,
mRpS16, CG14693, fd96Ca, Cpr65Ax1, TP53INP, CG7386, CG12929-RA, Cyp12e1, ph-p, Magi, CG12325, CoRest, Kr, St4, elfless, Spn-RA, RtcB, Fuca, CG31367-RA, nrv1, s-cup-RB, ASPP, mei-9, Try29F, CG4119,
regucalcin, RpL8, CG33080, eIF1A, CG10418, CG13325, g, CG13077, CHKov1, Regnase-1, prominin-like, CG5013, CG6933, scro, CG16984, alpha-catenin-related-RA, tral, ps-RK, CG6689, trn-RA, CG7744, CG34325, Vamp7, GstE2, CG13227,
CG43293, C1GalTA, CG7920, witty, Sans, CG5674, dC1GalT6, RpL14, pgant11, INPP5E, rad50, RpL26, Pen, vvl, ATPsyngamma, Gpat4, Cyp312a1, dpr16, CG7878, CG17648, nAChRalpha4, eIF4G1, Glg1, tnc, Pcf11,
spz4, CG14435, GstD9, CG6428, galla-1, Hmu, Claspin, CG42827, CG9992, jagn, CG9945, Rabex-5, CG17068, CG45089, Ent1, TrpRS, FBXO11, CG3961, pre-mod(mdg4)-L, CG34212-RB, CG11870-RC, pre-mod(mdg4)-AD, CG15609-RE, dp-RC, Hmu-RA,
mRpS35, fng, Mes2, ttk, Taf7, Sas-6, CG4360, Gpo1, KCNQ, CG13272, viaf, CG45071, Secp43, lms, kuk-RB, dap, rempA, bsf, ATPCL, CG10747, mip130, esg, mr, CG31759-RC, CG11857,
CG17167, CG13805, Dso1, pch2, CG40485, alc, Fim-RD, Jra, CG1271, CG7509, fus, Syx16, CG43054-RA, Pax, koi, lolal, CG42238-RA, eyg-RA, Irp-1A, mei-P26, CG42497, Eip74EF, CG32203-RB, Fs, Syngr,
CG31612, CG10126, wfs1, CG8089, CG40451-RA, CG33654, WRNexo, robo3-RA, pre-mod(mdg4)-J, CG17977, Usp32, CG30349, tws, CG10171, Gk2, cpa, Orc4, key, CG12078, lqfR, Gp150, CG32170, cdi-RA, CG13928, TyrRII,
CG9864, CG12024, Dll, sns, MESK2, CG43815, RIC-3, CG9577, cac, CG5273, ATPsynCF6, CG32214, Trpm, RpL30, CG13760, CG4363, CG3894, CG30091-RA, Su(P), zip, colt, mRpS23, ND-B17.2, l(3)mbn, CG18659-RA,
Irk1, SPARC, brk, CG4168, PIG-L, CG13227-RA, Plp, CG6878, Ir60e, CG3823, sra, Orco, beta4GalNAcTA, Srp9, Gip, D19B, CG1907, hook, Nost, CG15431, CG7379, Lcp65Ac, Chsy, CG32955, Obp51a,
Notum, Dpm3, HisRS, iPLA2-VIA, CG15443, Spt6, Srp14, sty, Taf10b, CG5180, CG1486, tho2, CG34345, Spc25, or, CG6357, Mob4, CG31998, Acbp1, Gnpnat, Tret1-1, RASSF8, Sumo, CG5846, Aplip1,
CG11069, CG13344-RA, garz, CG7582, CG32487, CG3198, CG31206, CG2201, a6, CG4701, CG14645, Idgf2, CG7408, CG32107-RA, CG12643, CG32264-RE, elk-RA, Or65c, MED17, CG14966, Anp32a, CG42263-RB, corn, eIF3j, pre-mod(mdg4)-G,
CDK2AP1, CG42329, mt:ND4, pre-mod(mdg4)-H, CG8281, CG5822, CG12395, CG8163, CG31704, CG9016, CG42240-RA, CG15445, CG11089, CG4615, CG12121, CG13810-RA, e(r), sens-2, janB, Gr85a, elB, Sk1, Vsx1, CG42671, CG5122,
CG13039, retm, UQCR-11, dock, mRpL28, CG42343-RF, Arpc1, CG13293, dom, borr, Naa20B, Cks85A, CSN6, CG13954, Vps52, Gba1a, eIF3c, CanA-14F, smg, CG42446, Polr1E, wkd, icln, Hayan, Fer3,
CG15160, eIF2beta, Tgi, CG15356-RA, FANCI, CG14929-RA, CG15533-RA, rib, CG34189-RA, CG1902, l(3)L1231, Galphas, kal-1-RA, Cf2, sv, drpr, ScpX, brp-RF, PAPLA1, CG31195, anne, mew, Thor, RagC-D, CG43078,
CG14635-RA, CG34136-RA, CG16956, put, pAbp, geminin, CG18815-RA, Polr2F, Evi5, CG11629, RpL39, lmgB, CSN1b, CG15638, CG3815, CG14694, CG6420, lqf, CG1468, CG34354, mute, pst, CG3698, CG2790, CCT1,
DMAP1, scra, ire-1-RC, FucTB, pre-mod(mdg4)-P, CG3408, NimC3, CG5116, HtrA2, ple, Pp2C1, robo1, Fitm, CG7785, CG42238, cdm, Ythdc1, CG1074, CG15514, Nedd8, CG11779-RB, Cph, CG15673, hiw, CG42464-RA,
FER, CG32645, CG12164-RA, Patr-1, gb, CG32182-RA, CG12104, vri, CG17234, CG9254, CG12783, CG9921, MED8, CG42495, l(3)04053, CG30122, CG13001, sfl, CG11790, CG7271, fl(2)d, CG14641, Nsun5, CG12562, UGP-RE,
CG8388, VhaM9.7-b, CG15121-RA, CG13630, drongo-RC, Sec71, ClpX, Rtc1, CG8516, CG43098, Cp7Fc, ver, sals, Hsp110, solo, Cap-H2, Calx, CG33791-RB, betaCOP, CG42388-RF, CG11073-RA, Idgf6, CG34248, Ciz1, Aatf,
hang, ogre, CG43076-RA, eIF4B, plu, eIF2B-gamma-RA, Meics, fz3, mura, CG11307, Rexo5, CG10098, E3, eEF1beta, Actn3, ap, CG3038, CG32679-RA, Prx4, BthD, CG4949, CG1316, polybromo, twz, side-III,
CG33542-RA, Atu, Rab26, CG15252, Trf4-1, Ugt35A1, Cpr47Ec, CG7275, foxo, CG11373, CG42568, Kah, CG11444, Naxe, boly, Dim1, mtd, CG43315, HIP-R, nAChRalpha6, alpha-Est6, mthl7, Hsc70-5, out, Rgk2,
CG7423, Jon99Ciii, CG15728, CG15456-RA, CG1105, barc, CG2116, dmrt99B, Usp2, Khc-73, side, spri, CG33640, CG32107, CG6126, CG3740, ced-6, Kr-h2, fs(1)h, arx, E(var)3-9, CG32164-RA, LanA, Mic26-27, CG5828,
CG17721, DnaJ-1, fru, Ric, obst-A, Polr3A, CG14545, Bgb, hh, vfl-RB, Usp5, Hs6st, Mfe2, CCT5, Coq6, HGTX, Dmel\CG30456, MED26, Fsn, Tsr1, Fer2-RA, Diap1, RpS16, Nep3, Orct2,
CG11279-RA, CG32521-RA, lectin-22C, verm-RE, gw, CG32512, Klp31E, mad2, Efr, Coa7, CG34225, CG16711, CG13373, dpr9, Spn42De, Vps8, Prosalpha5, CG44624, Ttd14, CG42340, Phk-3, fzy, CG4328, E(spl)mbeta-HLH, Drsl2,
Chchd3, Rcc1, twi, CG12963, Pfrx, Tango14, CG40485-RA, Wdr24, mRpS30, CG10634, Muc18B, PhKgamma, CG15080, CG14395, CG3104, MFS15, Ama, PCB, prt, CG5292, CG9356, exu, CG1965, Xbp1, Afg3l2,
rno, His2Av, btd, CG44815, zfh2, dlg1, CG34135-RB, CG31279, Hsdl2, CG5160, Serinc, CG1632, RpS12, dsf, CG13692, CG8046, CG46309, CG15098, sud1, CG6567, B-H1, CG9514, PIP4K, beat-IIIa, AnxB11,
Mnr, ast, bor, Trs31, CG33523-RD, odd, CG17838-RE, rpk-RA, CG15414, Swt1, kek4, Sf3b3, Atet, CG9932, TfIIS, l(3)neo38, lap, rogdi, Cct5-RB, CG12676-RA, Dhit, CG2926, CG11030, Mbs, Eip78C,
CG10543, stmA, CG15784, Saf-B, CG13305, pasi2, MICU1, Alg13, numb, CG5445, spz3, CG3909, PpN58A, Nup133, Etfb, ytr, CG1637, CG4991, hyx, Tusp, rho, robo2, CG6052, mbc, trh,
feo, CG18259, CG43113, BicD, DAT, Hk, Ncc69, RpL27A, CG30460, bab1, puc, MFS10, CG16779-RA, RhoGAP19D, Ser12, Rpn11, Sur-8, Rbp4, Vsx2, CG11737, EMC7, CG3788, Prosbeta1, CG42733, Nadsyn,
CG34176-RA, gem, unc-5, dao, SRPK, CG44355, CG30380, CG12268, CG2162, CG1677, Rh4, Ir93a, CG13170-RA, CG17612-RA, pcs, Spn, CG13040, Psf2, IntS8, Pka-R1, Gbp1, CG5466, CG16758-RE, l(2)SH0834, Prp40,
CG6761, Ufd1, Dbx, PQBP1, Adgf-A2, fok, CG17337-RA, CG15905-RA, CG15717, CG30373, croc, apolpp, l(3)82Fd-RQ, Gr47b, alpha-Man-Ib, mAChR-B, mindy3, spirit, Tim22, CG3165, corolla, Ref2, Atg14, lincRNA.331, cwo,
rhea, CG42709, CG16833-RB, Tim17b, Fer1HCH, Ufc1, mthl14, Rpp20, Su(dx), CG11138-RC, Strip, CG3603, Sply, GstD2, RhoGEF4, CG10365, CG16853, CG5004, Bka, OXA1L, pnt, ckn, kek1-RA, Tao, Uck,
CG2077, CG5435, CG12861, OstDelta, GstE3, Hacl, phyl, msi-RB, CG3884, dp22, Ets96B, CG2991, Cdc2rk, Acat2, Myd88, Pka-C1, EloC, Faa, CG2652, Rpt5, CG14372-RB, CG18135-RA, CG9095, CG43851, cic,
cyst, br, CG11873-RA, CG4230, Nlp, LysB, Pgk, msi, RPA1, CG3358, chn, CG5509, CG6927, igl, ND-B18, CG11023-RA, CG10057, Glys, Pomp, CHOp24, scrt, CG10249-RJ, fal, Sulf1, LS2,
Syx17, Ibf1, tnc-RA, Orc1, stc, hts, Fkbp14, CG12025, Best1, Mfap1, ifc, HERC2, salr, AstC-R2, CG10165, Rpt3, l(2)not2, kek2, PIG-T, Acadvl, CG8675, Sgf29, Klp98A, CG15422, Paf-AHalpha,
rols, M7BP, Ssdp-RB, CG32626-RD, ix, Mocs2B, Cip4-RB, Or83a, Ca-alpha1T, sick, CG32797, Blimp-1, RpL29, CG9876, pre-mod(mdg4)-T, woc, mRpS31, CG13585, BcDNA.GH07466, CG3662, Tie, mrn, Rdh, CG30096, Indy,
CG17570, Pdk1, CG33170-RA, CG34308, CG11839-RA, Lip4, wdp, CG14237, Ets21C, Mnt, Alg9, dmt, tacc-RE, Rif1, Men, spdi, sordd1, CG42240, Hesr, CG13886, SmD2, CG15158, Pdp, SamDC, CG17177,
Nrx-IV, roq, Tob, CG16736-RA, CG15073, CG15533, CG9399, Ugt86Dd-RB, Pat1, Glut4EF, okr, Src42A, ush, CG12769-RB, CG14252, Mst33A, Mtmr6, CG13366-RB, P32, MED27, Cdk2, Dbp45A, Gbs-70E, CG9467, kuz,
CG32260, tok, CG15019, CG8728, sob, Dr, rg, CG8366, HisT, grk, CG11882, BBS5, CG12301, cv-c, Sgs1, Doc2, CG5697, Obp56b, gbb, CG42724, koi-RA, dati, Haspin, Cisd2, CarT,
CCHa1, opm, Rbbp5, CG16804, Snoo, CG33199, CG32276, ect, Pcd, Set, CG15673-RC, Jhbp4, haf-RA, mRpL49, SPoCk, CG13699, crc, NAT1, pck, wake, rtv, CG4619, CG7720, CG31125, side-RB,
nudC, Art8, CG14322, ewg, CG18530-RA, CG5346, CG6293, Adhr, CG14073, p47, CG32091, CG10348, HUWE1, Larp7, Tsp5D, l(2)dtl, gry-RB, ND-18, CG15312, CG10909, Ulp1, CG4558, Mst84Dc, mRpL16, spt4,
Mvb12, dpr11, Piezo, bs, Or43a, CG14667, alpha-Man-IIb, Pstk, EMC5, CG10343, Dcr-2-RA, sr, tmod, CG32625, Picot, CG15237, Shrm, MESR6, MED24, Ppa, CG33494, oc, CG8185, sut1, CG15022,
CG6503, CG3719, Nedd4, CG17193, Slbp, CG34227, BcDNA.GH07921, Lamtor1, CG10936, snz, CG10802, ind, CG15120, Hinfp, Fhos, cu, CG42379, wrd, CG17127, CG34228, Cht2, vg, tai-RA, Ser, snk,
Srp14-RB, CycG, Tsp33B, unpg, CG4826, mRpS9, CG10565, CG11456, pzg, Cul5, Lcp2, Rh5, Fic, CG11417, Tudor-SN, Su(z)2, CG3505, osa, CG34135, hbt, Fatp3, CG13284, Gpdh1, eEFSec, CG14909-RA,
Taf1, CG10982, Rpn2, eIF2Bgamma, CG1927, CG17681-RA, nuf-RB, a10, disco, RpS30, Rap2l, spoon, MED10, Fpgs2, CG11686, Ipk1, CG4174, mtt, sca, CG31702-RA, dpr6, Fmr1, CG42496, Nup205, galectin-RA,
CG8468, CG14351-RA, Rbp1-like, knon, CG4404, Hers, CG6325, S6kII, pon, CG8600, CheB53a, unc-104, CG34302, Gdap2, CG31798, PpV, Eb1, 312, CG17005, CG6962, Gr47a, glob1, eIF2Bbeta, CG14036-RA, Tsp47F,
Mef2, Rab14, Ten-a, Myo61F, Sobp, CG5391, CG9917, Ugalt, Su(var)3-7, boss, CG6465, mthl8, trio-RE, SdhD, CG13116, Trp1-RB, Tom7, Spg7, Vha55, sens, Fur2, Csk, Mgat4a, CG7227, kkv,
Mrgn1, CG6324, CG30486, UbcE2M, dtr, CG4820, mld-RA, CG12929, aurA, CG10663, CG43814, PolA2, blow-RB, CG10139, CG11180, CG2218, Rab7, waw, Pits, ed-RA, CG11122, CG34408, CG14304-RB, Prx6c, CG42260-RA,
Tsp86D, mthl10, CG8620, Deaf1, AIMP1, Duox, CG5455, btn, CG5958, Pi3K92E, Rab39, fend, pre-mod(mdg4)-W, wda, CG3604, mRpS17, Ns2, CG14829, Shawn, CG18507, OdsH, CG8839, CG14406, ND-19, CG17294,
Tailor, SA1, CG34198, cg, Sec24AB, CG9449, CG6001, Fnta, CG30460-RA, HSPC300, gl, CG5916, nopo, CG32243, Stt3B, Balat, rl, CG33474-RA, scat, Lkb1, SLC22A, GluRIIB, daw, CG34140, Cpsf100,
CG43759, CG6431, ND-13A, CG14984, Parg, Hsc70-4, Pi3K21B, E2f1, CG42807, NK7.1, Pabp2, CG31807, disco-r, Debcl, CG5664, CG15249, Sfp26Ad, Inx3, CG18088, crq, BcDNA.GH06717, shn-RC, eIF5, Dhc1, CG12016,
CG15351-RA, Spec2, Tsp39D, dpr17, fzr, CG45002, Pten, Lmpt, CG2747, Sfp70A4, Su(var)2-10-RG, CG13771, red, CG7772, CG34132, Acn, CG32301-RC, Mlh1, ph-d-RB, rdgC, CG17321, Gp150-RC, Dek-RC, par-1, dup,
bru2, CG11357, trol, gce-RA, Maf1, CG12896, CG14721, Eip93F, CG34022-RA, CG13484, CG2224, Pu, Ziz, glo, CG43880, Sgt, Nmnat, Sar1, CG4282, EcR, CG10337, CG14882-RA, CG14223, Oda, CanB,
Idh3a, CG9240, Cyp313b1, Sema2b, CG12901-RC, GstD1, wac, bol, CG33205-RC, Nepl12, GLS, CG18190, trio, Buffy, Cap-D2, exex, Gyc89Da, Invadolysin, Hsp67Bc, pinta, PGRP-LA, bru3, ppk5, CG42488, CG34040,
CG13087-RA, CG7974, Ace, Girdin, CG14200, NijB, CG2247, CG10373-RA, CG3349, vib, Axs, CASK, Bx, P58IPK, CG2006, AGO1, hng2, CG18577, CG12963-RB, Rbm13, Rab2, CG46306, CG12010, Pbp49, shn,
Sfp53D, wds, RpL34a, dUTPase, Gs1, CG34426, CG33082-RA, AMPdeam, spn-E, H, CG43739, smp-30, Trax, stet, VhaSFD, unc, CG16751, CG42782, Reg-5, PMCA, zfh1, Osi9, CG7382, RhoGAP15B-RB, Drice,
orb-RA, ImpL2, Trp1, Actbeta, Ak3, Acyp2, dikar, CG10809, dmpd, CG14034, CG2930, RnpS1, grau, GstD9-RA, THADA, CG12123, CG5087, U2A, Lnk, CG15786-RA, Mcm6, Poc1, Vha13, CG14341, CG15236,
poe, heph, noe-RC, bi, Agpat4, Arf1, Cad87A, BcDNA.GH02712, CG17778, CCHa2-R, Zip88E, trbl, mRpL48, Lap1, pdm2, IRSp53, CG34398, CG1943, CG4098, msd1, Cul6, CG43192, Cap-G, CG5397, CG11279,
mt:CoII, Gr89a, tra2, bowl, Rab30, Sf3a2, CG31688, CG13335, Syp, jing, CG33679-RA, alt, CG42813-RA, CG33170, unc-4, RhoGAP15B, CG42329-RA, tay, CG44836, Rbp1, 18w-RA, prg, RhoBTB, Sry-delta, Osi11,
CG15356, Ras85D, r, CG34330, esc, Naam, CCHa2, CG15267-RA, Pitslre, CG11961, Pex7, Cka, msl-3, elgi, Ir94h, pre-mod(mdg4)-AA, CG43155, qin, RpL41, CG18132, Bsg, Gli, MRG15, HINT1, Spn31A,
CG15247, Ilp8, Ns1, CG33171-RE, CG15744-RA, CG11293-RA, CG14452, CG15269-RA, Ctps, Sse, CG32816, CtsL1, CG10962, dimm, CG32782-RC, Or33b, CG13737, BORCS7, CG7707, Ank2, pdm3, Fim-RC, CG31176, CG18301, tna-RB,
fax, Orc3, CG4831, CG13088, Polr2D, YME1L, squ, CG42502, Cdc42, CG3294, Cdk8, ND-49, CG30022, Mkrn1, CG42381, GEFmeso, CG8562, Kif3C, CG7739, CG10731, Upf2, Bmcp, CG6665, B-H2, coro,
CG1662, CG14235-RA, CG30105, Dp, CG6118, strat, E(spl)mdelta-HLH, Tsp, CG2113, BcDNA.GH02340, wcy, Pex2, Sarm, CG13097, Hel89B, CG33777, CG42361, CG15365, CG9265, CG18659, retn, Cdk7, CG43071-RA, 18w, Zip71B,
MED19, CG42288-RA, sgll, upd2, ND-13B, CG42748, Mbs-RA, pros, SRPK-RC, RpL23A, Cpr49Ah, CG8180, Moe, Pgant9, SP2353, CG14238, CG14154, kibra, CG14630, CG5541, dsd, Mkk4, CG14442, Wdr59, CG14882,
tara, pasi1, wash, D, Hen1, UQCR-C2, VGlut, Ttc26, CG9018, CG30430, CG11049-RE, Sbds, cm, CG11955, Wdr33, Apt1, CG33977-RA, CG12316, CG5707, CG43813, CG5043, CG5114, Prdm13, CG13148, verm-RF,
CG9500, CG11353, CG8155, nom, Snx16, stx, Sps2, CG42402-RC, CG46491, CG9815, SmydA-6, CG15611, CG5567, Imp, pyd, RIOK2, CG14605, CG15404-RA, Dph5, Rab21-RC, Pfrx-RA, CG12391, gro, Agps, CG14191,
PIG-M, CG4702, lectin-29Ca, Cyfip, tacc-RA, Octbeta2R, RhoGAP1A, trbd, tank, LSm-4, Ror, nht, mRpS24, ND-39, CG4707, Prp16, CG11590, CG8854, CG31848, grnd, Nph, ORMDL, beat-VII-RD, Dok, CG14442-RA,
CG16903, IntS6, CG33557, Trs23, CG18563, AP-2sigma, Orc5, CG7656, CG30036, CG15125, Optix, run, cn, MESR4-RB, Ccm3, CG14926, VhaM9.7-d, Hyccin, Lcp65Ad, Mur89F, CG32259, CG17681, CG30015, tud, myo,
CG2906, app, CG44153, CG14903, CG14270, Cpr76Bb, CG43190, CG8435, CG17660, CG34367, Gpdh2, boi-RD, Tet, Unc-76, mt:Cyt-b, CG11597, CG2003, CG9135, CG7220, tacc, B52, CG4598, PRAS40, S2P, CG13921,
CG12321, Hacd1, uif, CG11178, CG9547, KFase, 128up, CG3548, CG14990, CG32369, MFS9, Vps60, CG33465, CG18507-RB, Ugt35D1, MED7, Ir60b, kuk, Antp, Cam, Ogg1, Fili-RC, rst, Zip102B, CG31038,
edl, PolI, Cyp6a16, sax-RB, CG3918, DIP-alpha, ATPsynD, Hmgcr, CG8003, AnxB9, CycB, alpha-Est6-RA, cpo, CG14635, BcDNA.GH03108, ara, Mgstl, 0670, CG17712, ERp44, CG12910-RA, Mal-A4, CG8668, Arl4, CG1636,
Snx3, Hrs, CG6454, Mcm2, CG13004-RA, sunn, Cypl, 14-3-3zeta, CG10804, bug, CG12187-RA, CG7530, RNASEK, CG42402-RA, Tom40, egh, CG10283-RB, gft-RB, loco, mtTFB1, orb, slow, Usp16-45, alph, Pnn,
ppk8, ich, CG13280, timeout, LpR2, RhoGAP100F, Gbp2, Pvr, Dhc16F, ms(3)K81, Tim17b1, sni, Arms, Arpc4, pan, CG17108, Syx18, CG15317, hth, Ubc84D, RhoGAP68F, hbn, knrl, CG32006, CG14696-RA,
Nup44A, Socs16D, CG13700, Act5C, Nup37, comm3, tei, CG8172, NC2alpha-RA, Der-2, CG10211, CG16986, Sas-4, srl, frm, hoip, CG2017, Coop, CG46026, Roc2, Rh50-RA, CG31626, Ac78C, CG42260, Tfb4,
CG9795, MnM, GrlHz, CG2076, ena, slou, Ddx56, CG9578, Ski6, Gdi, Oat, Btnd, Nup35, raptor-RA, Srp68, Fpps, Orai, CG14657, CG43845, CG8461, Akr1B, AQP, sip1, pdgy, Pgant7,
l(3)82Fd-RJ, CG15892, ics, CG2931, Hipk, cad, f-cup, CG7627, CG12849, PGRP-LE, PP2A-B'-RC, ABCD, CG18128, unc-119, CG2129, PNPase, CG13748, Efa6, qm, Uev1A, CG32283-RA, net, TTLL15, lili, IntS11,
CG15905, CG14805, Schip1, Jon65Ai, larp, CaMKI, CG13954-RB, Grip, ImpE2, CG2211, CG18004-RA, mys, CG11149, Spn75F, jdp, Sps1, CG9503, CG12991, ect-RA, nrm-RB, Su(var)2-10, mt:CoI, CG1582, Grx1t, CG32541-RA,
Epg5, Hira, Top3beta, Wdr62, His1:CG33864, Rhau, Past1-RB, CG33555-RA, CG8908, Tep3, Hsp27, CG32066, Nnf1a, Tim17a1, Pxn, CG34169, CG13046, Flo2, Adh, Alhambra, flw, HDAC4-RB, CG17191, CG9008, Camta,
CG2310, CG11760, raskol, sda, Spc105R, Pde11, CG5886, CaBP1, CG33187, CG14567, CSN4, CG3164, CG7991, sofe, CG6984, Sou, beat-VII, CG15544, CG16775, alpha-PheRS, Caf1-105-RA, CG4049, lic, unc80, Sema2a,
CG7970, CG16719, dysf, Psa-RC, CG11655, CG14130, CG30091, Rab27, Src64B, mRpL39, egg, mRpL47, Cndp2, CG4610, Nca, CG3984, CG42380, PAN2, Usp7, ORF1, trmt44, QIL1, Mst77Y-1, CG5080, CG44286,
slp2, mlt, Cadps, CG15362, Sbat, VhaAC39-2, dome, Gbeta5, CG2641, olf413, apt-RB, sPLA2, CG10999-RB, Naa60, bai, CG8814, Peritrophin-15b, ZIPIC, CG31998-RA, CG7276, woc-RB, kek1, CG10919, CG7120, nsl1,
brp, CG43316, CG9346, CG14452-RA, Mcm10, CG34040-RA, CG12901, Sirt7, CG9581, mEFTs, CG31360, Ip259, Lim3, CG42516, Eip75B, CG5214, CG32705, kay, Keap1, Samuel, Rrp42, CG31102, CG10727, Cyp12b2, CG5773,
CG32306-RD, Cpr51A, rpr, CG8888, ND-24, Wnt10, SF1, Tsp97E, Scgbeta, CG17140, ATP7, Fam92, Vps35, Prosbeta7, CG13177, aspr, mfas-RG, CG6006, Calr, gcm2, CG43229, CG31869, CG34057-RA, CG9689, Cbp80,
ND-B8, HIPP1, CG10731-RA, CG15696, RhoGAP54D, Pld, CG32444, CG14564, sm, mod(mdg4), SMC1, CG5880, Rlb1, CG13084, Hsc70-3, CkIIalpha-i1, mRpL52, CG13307, Det, CG43072-RA, tyf, HmgD, CG7148, CG10445, Taf10,
CG16717, Adar, fz2, Cul2, Gabat, mus302, CG9798, Gga, Ttc1, cni, CG34404, unk, rut, pre-mod(mdg4)-N, COX7CL, CG5726, CG4983, La, Ublcp1, TwdlE, Sdc, Bace, Ice1, Hmgs, Gcn5,
exd, Men-b, CG32444-RA, CG31763-RA, Pngl, Ect3, Tm1, CG5174, CG34248-RA, Trissin, Ptpmeg2, sktl, Osi7, CG8066, CG9799, Liprin-alpha, Sox100B-RA, Ifrd1, PGRP-SC2, GstE5, zpg, CG31815, fz4, Sec13, Snx27,
Lk6, CG10555, mtsh, sas, Syt14, tun, Spn77Ba, Alms1a, CG43693, CG17344, PolG2, sloth2, bero, mth, CG10185, CG45092, CG6583, DnaJ-H-RB, Naa30B, BCL7-like, CG5339, SCCRO3, CG5584, SCAP, PRL-1,
RNaseZ, sano, CG5776, CG4053, mtSSB, CG42507, CG15578, CG4151, CG6785, CG18004, ebd1, Cul3, oys, Smr, und, Ald1, UQCR-C1, drongo-RE, Fa2h, tou, Fas1, PHDP, BcDNA.GH08789, ssp3, Ugt316A1,
Prx6a, alphaKap4, Gyc88E, Tango9, plum, AttC, Rfx, plx, CG13551, cola, Pdhb, CG5757, dbr, Rcd2, haf, sim, CG1416, vlc, bc10, CG6329, ATbp, ACXE, CG34436, simj, Gfat1,
SCCRO4, CG46314, Chchd2, Rx, Nelf-A, CG17562, CG30398-RA, blot, Helz, CG1208, Ubc6, Rm62, spict, CG15601, CG14326, Icmt, CG10903, byn, Dap160, CG17568, ham, l(2)k14505, Gr22f, Hr96, CG31741,
Atg8b, smo, CG6125, CG1233, mRpS18C, boi, CG42354, JIL-1, uzip, CG42613, m-cup, CG14864-RA, dsd-RA, Mst84Dd, CG13850, CG17597, heca, CG10814, Tbcd, Mmp1-RC, CG45263, frj, Ccdc58, CG13501, sli,
mid, SMC5, mfr, Dora, Vha14-2, CG18663, Sesn, Pask, Iris, AstC-R1, CG1909, CG7903, CG33493-RA, CG5282, cora, Cap-H2-RB, CG43736, BcDNA:LD21794, Pcf11-RA, CG34005-RA, His3.3B, Eaf6, CG5134, betaTub56D, CG7943,
lmgA, beta-Man, dysc, CG32017, unc-13-RC, shtd, CG4291, wts, CalpA, ps, ND-B17, CG12910, sif, CG13623, CG13287-RA, CG11838-RB, betaTub60D, CG12617, corto, Snapin, Sp1, Ssdp, CG13005, Slu7, CG17387-RA,
CG1360, CG32161, Uba5, CG43267, bma, CG15747, MFS3, raptor, CG34005, Cyp28d1, CG43861, CG13081, fra-RA, CG8079, Srrm234, kat80, CG14253, ck, rost, Pdss2, CG42681, eIF4E6, CG7789, CG31030-RA, CG5961,
Bin1, CG3494, bun, Cht6, CG4199, ems, pyx-RA, par-6, CG15147, Zmynd8, Pvf2, RpS5a, plexA-RB, CG33981, Mdr65, CG31149-RA, Ubc4, CG12984, CG17746, Nse1, CG34106, CG4757, Diap2, CG18190-RB, CG11327,
CG12617-RA, tkv, frtz, CG32573-RA, CG8476, TpnC73F, tna, vrs, Tes, Or9a, mats, elm, klar, CG3632, Ir94c, Opbp, CG14132, mt:ATPase6, Dpm2, Agpat1, Irk2, Liprin-beta, CG43783, ab, CG9168,
CG14876, loaf, Galphai, CG8191, CG30460-RB, Nup58, Cpr78E, Srp19, Vha100-2, Ephrin, side-IV, Amph, rdgBbeta, Gr22b, Osi12, CG4783, Vha16-1, to, CG13671, PIG-P, Pgant2, TER94, CG12929-RB, brwl, gry,
CG34242-RA, BEST:GH12586, mod, Cpes, Arr1, tant, Fer1HCH-RB, CG12290, NetA, px-RC, CG42361-RA, narya, spartin, CG12237, CG43210, Mgat2, MCPH1, eIF3d1, CG5250, CG5447, fas-RA, Tnpo-SR, CG6482, al, Vha100-5,
COX7B, CG5808, wgn, Prosbeta6, CG30371, CG33298, Ak1, CG30491, spz5, CG31637, CG12164, RNF220, CG33120, CG9782, Hsp67Ba, CG13901, snRNP-U1-70K, trsn, CG10799, CG13339, Ir31a, CG13220, MFS16, Sh, CG7133,
dos, Rnf11, wmd, CG13198, mRpL53, primo-1, Svip, Gk1, Eph, osp, Jhbp3, Pus1, Taf6, CG17370-RC, RpS14b, CG42788, Kpc2, CG32365, CG31381, jbug, dre4, Zcchc7, Cad99C, CG4842, dnt,
Dh31, Syx6, Rtnl1, TMS1-RA, en, Glyp, CG33205-RH, Roc1a, bin, CG3625, Adi1, CG14926-RA, CG8673, Arfip, CG5793, CG13538, lola, CG13081-RA, CG9003, cindr, CG12159, Hsp23, pxb, CG10841, GAA1,
GatC, RhoGAP71E, Cpr62Bc, bbx, deltaCOP, sun, BcDNA, CG32573, qkr58E-2, Set2, FASN2, CG33260-RC, CG17233, CG11808, cort, pho, btsz, Bruce-RA, CG42694, Adf1, sowah, mt:ND1, St3, CG34330-RA, Cds,
Dp1, metro, COX4, CG15004-RA, mfas-RJ, PlexA, CG7653, Mybbp1A, Prx2, PGRP-SA, Tdc1, CG11147, ATPsynbeta, CG41623-RA, Ilp5, sog, CG42268, CG11180-RA, RpS8, Dfd, eIF1, CG12950-RA, CG31371, Txl, CG32318,
CG12159-RA, Npc2a, Cpr47Ea, crim, CG45099, RpS29, Pur-alpha, Atg17, Rad23, Tsp66E, chic, CG12935, CAH7, dpr17-RA, Ube3a, msopa, tmod-RC, NPF, Usp10, CG4293, CG30122-RB, CG43897, Klp3A, Six4, sws,
CG34353, drn, CG42809, tko, nero, CG32108-RA, CG33783, CG9143, CG13921-RC, CG15435, ppk29, Bre1, Ttc19, Frl, CG6565, Cpr60D, Pfas, CG13408, PP2A-B'-RK, sp3, blow-RA, rpk, Mhcl, ppk25, wek,
l(1)G0289, dro6-RA, CG31267, tey, CG8321, Dredd, Elk, Muc91C, CG17168, alphaSnap, CG15881-RA, Obp99b, Tom, CG7402, CG31051, bel, Kdm2, beag, Ack, Rgk3, CG31516, B4, Hcf, CG11145, Nemp,
NANS, CG12128-RA, CG15542, CG12017, l(2)05714-RB, prage, fbl, CG4338, CG15335-RB, Edem1, kra, east-RB, CG14232, CG5348, Nf-YA, Mov10, CG9133, CG14434, norpA, Gad1, esn, EMC3, SNF4Agamma, Tep2, CG12182,
CG10738, ssx, scpr-C, G9a, Pi3K68D, CG14314, CG8501, CG43658, Spp, FMRFaR, Pc, Trl, alpha-Catr, smid, Ttc7, Pfdn1, stum, Tmtc3, CG16787, tmod-RA, gish, Ubr1, Ir47a, cbt, Vps33B,
CG8170, CG14321-RA, hng3, CG14646-RA, CG32579, Semp1, CG30484, CG33093, CG32260-RA, Polr1D, CG31251, CG43731, stwl, ca, GstD6, CG5746, Hml, p24-1, Toll-7, Elp1, Jon99Cii, MICAL-like, CG43116, Cp190, mTerf5,
Atg16, phol, CG8343, CG7879, LRR, homer, Cdc5, Rbsn-5, CG11839, CG4592, Pex23, Fib, mib2, psidin, GckIII, 5-HT1A, CG34155, Tgs1, phtf, MsrA, Tb, Diedel, Pxd, mam, mRpL37,
EMC2B, COX7A, Rnb, wge, CG10660, CG4975, ken, drm, beat-Vc, Utx, CG44006, CG43980, RpS11, LeuRS-m, Spase12, NSD, Rfx-RA, Slh, eIF4G2, CG1540, CG5302, Ada2b, CG33260-RB, CG11200, Nep7,
CG34346-RD, nonC
